# WAY-633334

Organism: Homo sapiens
Source: Probes & Drugs

Targets (7):
- RAB9A (RAB9A, member RAS oncogene family): biochemical pActivity 5.45
- MAPK1 (mitogen-activated protein kinase 1): biochemical pActivity 4.7
- TSHR (thyroid stimulating hormone receptor): biochemical pActivity 4.4
- SMN1 (survival of motor neuron 1, telomeric): biochemical pActivity 4.95
- NPC1 (NPC intracellular cholesterol transporter 1): biochemical pActivity 5.35
- FTL (ferritin light chain): biochemical pActivity 4.55
- GAA (alpha glucosidase): biochemical pActivity 4.25
